Gene set: intraciliary transport particle b
Species: Homo sapiens
Database: Harmonizome dataset COMPARTMENTS Text-mining Protein Localization Evidence Scores
Description: The larger subcomplex of the intraciliary transport particle; characterized complexes have molecular weights around 550 kDa. (Gene Ontology, GO_0030992)
Set type: cellular component
Association: protein-cellular component associations from automated text-mining of biomedical literature
Measurement: association by text-mining

Genes (31):
IFT52, IFT81, IFT46, IFT88, IFT172, IFT70B, IFT27, WDR19, IFT38, IFT74, IFT20, ARL13B, IFT80, BBS7, IFT122, IFT140, KIF7, SUFU, IFT25, KIF3B, KIF17, INVS, DYNC2H1, CILK1, BBS2,
GLI2, KIF3A, ALLC, PACRG, IFT57, SHH
